# transcription-dependent tethering of RNA polymerase II gene DNA at nuclear periphery (GO:0000972)

Organism: Homo sapiens
Source: miEAA, GO Annotations indirect mature

microRNAs (163):
hsa-miR-6785-5p hsa-miR-3919 hsa-miR-1827 hsa-miR-34a-5p hsa-miR-3934-5p hsa-miR-1296-3p hsa-miR-6728-5p hsa-miR-4316 hsa-miR-1303 hsa-miR-15b-5p hsa-miR-5187-5p hsa-miR-185-5p hsa-miR-4745-5p hsa-miR-196b-5p hsa-miR-4259 hsa-miR-4779 hsa-let-7e-5p hsa-miR-4257 hsa-miR-196a-5p hsa-miR-561-3p hsa-miR-3689c hsa-miR-92a-3p hsa-miR-548s hsa-miR-761 hsa-miR-30c-2-3p
hsa-miR-9500 hsa-miR-3689b-3p hsa-miR-1289 hsa-miR-939-5p hsa-miR-4309 hsa-miR-98-5p hsa-miR-590-3p hsa-miR-6788-5p hsa-miR-1273h-5p hsa-miR-6499-3p hsa-miR-7977 hsa-miR-7106-5p hsa-miR-3910 hsa-let-7c-5p hsa-miR-16-5p hsa-miR-7107-3p hsa-miR-3926 hsa-miR-4677-3p hsa-miR-3913-5p hsa-miR-582-5p hsa-miR-4738-3p hsa-miR-4632-5p hsa-miR-455-3p hsa-miR-3190-5p hsa-miR-4458
hsa-miR-944 hsa-miR-6821-3p hsa-let-7f-5p hsa-miR-6511a-5p hsa-miR-516b-5p hsa-miR-6779-5p hsa-miR-3616-3p hsa-miR-219b-3p hsa-miR-6825-5p hsa-miR-6840-3p hsa-miR-149-3p hsa-miR-4425 hsa-miR-4267 hsa-miR-6516-5p hsa-miR-4294 hsa-miR-198 hsa-miR-570-5p hsa-miR-302f hsa-miR-6086 hsa-miR-4652-5p hsa-miR-155-5p hsa-miR-6504-3p hsa-miR-6773-3p hsa-miR-1301-3p hsa-miR-214-3p
hsa-miR-298 hsa-miR-1244 hsa-miR-6735-5p hsa-miR-3122 hsa-miR-3619-5p hsa-miR-6722-3p hsa-miR-3175 hsa-miR-887-5p hsa-miR-4266 hsa-miR-3191-3p hsa-miR-3144-5p hsa-miR-6810-5p hsa-miR-4668-5p hsa-miR-6510-5p hsa-miR-27b-3p hsa-miR-101-3p hsa-miR-520a-5p hsa-miR-377-5p hsa-miR-4684-5p hsa-miR-4695-5p hsa-miR-769-3p hsa-miR-4481 hsa-miR-1910-3p hsa-miR-9-5p hsa-miR-548ai
hsa-miR-548an hsa-miR-6879-5p hsa-miR-7703 hsa-miR-3689a-3p hsa-miR-764 hsa-miR-4728-5p hsa-miR-450b-3p hsa-miR-4500 hsa-miR-6513-5p hsa-miR-6758-5p hsa-miR-3123 hsa-miR-125a-3p hsa-miR-1972 hsa-miR-1909-3p hsa-miR-450a-1-3p hsa-miR-7847-3p hsa-miR-6763-5p hsa-miR-4436b-3p hsa-miR-6883-5p hsa-miR-4537 hsa-let-7i-5p hsa-miR-3120-3p hsa-miR-649 hsa-miR-6856-5p hsa-let-7g-5p
hsa-miR-624-5p hsa-miR-361-5p hsa-miR-7843-5p hsa-miR-3126-3p hsa-miR-548ag hsa-miR-6847-3p hsa-let-7d-5p hsa-miR-2467-3p hsa-miR-30b-3p hsa-miR-525-5p hsa-let-7b-5p hsa-miR-378a-5p hsa-miR-5089-5p hsa-miR-6873-5p hsa-miR-3150a-3p hsa-miR-6799-5p hsa-miR-27a-3p hsa-miR-3198 hsa-miR-4312 hsa-miR-4793-3p hsa-miR-6780a-5p hsa-let-7a-5p hsa-miR-30c-1-3p hsa-miR-215-3p hsa-miR-6747-3p
hsa-miR-548ba hsa-miR-6077 hsa-miR-491-5p hsa-miR-4536-5p hsa-miR-1294 hsa-miR-6811-3p hsa-miR-26b-5p hsa-miR-6753-3p hsa-miR-638 hsa-miR-1343-5p hsa-miR-1298-3p hsa-miR-4795-5p hsa-miR-6790-3p
